Gene set: paraganglioma
Species: Homo sapiens
Database: Harmonizome dataset GeneRIF Biological Term Annotations
Description: Xref MGI. (Human Disease Ontology, DOID_0050773)
Set type: biological term
Association: gene-biological term associations from literature-supported statements describing functions of genes
Measurement: association by literature curation

Genes (16):
- BAP1 (BRCA1 associated deubiquitinase 1)
- CDKN2A (cyclin dependent kinase inhibitor 2A)
- EPAS1 (endothelial PAS domain protein 1)
- FH (fumarate hydratase)
- HRAS (HRas proto-oncogene, GTPase)
- LONP1 (lon peptidase 1, mitochondrial)
- MAX (MYC associated transcriptional regulator X)
- NF1 (neurofibromin 1)
- RET (ret proto-oncogene)
- SDHA (succinate dehydrogenase complex flavoprotein subunit A)
- SDHAF2 (succinate dehydrogenase complex assembly factor 2)
- SDHB (succinate dehydrogenase complex iron sulfur subunit B)
- SDHC (succinate dehydrogenase complex subunit C)
- SDHD (succinate dehydrogenase complex subunit D)
- TMEM127 (transmembrane protein 127)
- VHL (von Hippel-Lindau tumor suppressor)
